# TBA (M208)

Organism: Homo sapiens
Source: Blood transcription modules (Li and others, 2014)

Genes (10):
- APP (amyloid beta precursor protein)
- ARHGAP5 (Rho GTPase activating protein 5)
- CCL23 (C-C motif chemokine ligand 23)
- HACE1 (HECT domain and ankyrin repeat containing E3 ubiquitin protein ligase 1)
- HOXA7 (homeobox A7)
- HOXB9 (homeobox B9)
- JMY (junction mediating and regulatory protein, p53 cofactor)
- NKX2-1 (NK2 homeobox 1)
- SCAI (suppressor of cancer cell invasion)
- TUBE1 (tubulin epsilon 1)
